Organism: Mus musculus
Source: miEAA, miRBase Seed family mature

microRNAs (1):
mmu-miR-7680-5p

microRNA set: UUCCAGU
